Organism: Homo sapiens
Source: miEAA, GO Annotations indirect mature

microRNAs (14):
- hsa-miR-124-3p
- hsa-miR-129-5p
- hsa-miR-130b-3p
- hsa-miR-19b-3p
- hsa-miR-26b-5p
- hsa-miR-335-5p
- hsa-miR-33a-5p
- hsa-miR-33b-5p
- hsa-miR-3680-3p
- hsa-miR-450b-5p
- hsa-miR-507
- hsa-miR-557
- hsa-miR-93-5p
- hsa-miR-98-5p

microRNA set: negative regulation of membrane permeability (GO:1905709)
